Phenotype: Minute
Species: Drosophila melanogaster
Database: FlyBase phenotype annotations (phenotypic class, or the anatomical structure affected)
Description: Dominant phenotype consisting of short slender bristles and delayed development. Homozygotes are cell lethal.
Identifier: FBcv:0000443
Parent terms: is a abnormal developmental rate
Aspect: phenotypic class

Genes whose perturbation gives this phenotype (57):
- borr (borealin-related): borr<E133> (pupal stage) PMID:16224046
- br (broad): br<npr-3> PMID:16267093
- Dr (Drop): Dr<Δ68> PMID:16093324
- E-3c7 (Enhancer on chromosome 3-complementation group c): E-3c7<7> (dominant) PMID:15998720
- eIF2α: eIF2α<815-29> PMID:17927810; eIF2α<5-HA-1790> PMID:17927810
- M(1)14E (M(1)14E): M(1)14E<815-13> PMID:17927810
- M(1)15DEF (Minute (1) 15DEF): M(1)15DEF<32:49A> (dominant) PMID:3923338; M(1)15DEF<1:4C> (dominant) PMID:3923338; M(1)15DEF<32:16B> (dominant) PMID:3923338
- M(1)8F (Minute (1) 8F): M(1)8F<1> PMID:17927810; M(1)8F<1>
- M(2)105 (M(2)105): M(2)105<1> PMID:826447
- M(2)126 (M(2)126): M(2)126<1> PMID:826447
- M(2)31A (Minute (2) 31A): M(2)31A<2> (dominant); M(2)31A<3> (dominant)
- M(2)38k (M(2)38k): M(2)38k<1>
- M(2)39F (Minute (2) 39F): M(2)39F<1> (dominant) PMID:805750
- M(2)40c (Minute (2) 40c): M(2)40c<E144M> (dominant) PMID:8316210; M(2)40c<1> (dominant)
- M(2)53 (Minute (2) 53): M(2)53<1> (dominant) PMID:805750; M(2)53<1> PMID:17927810
- M(2)56F (Minute (2) 56F): M(2)56F<H> (dominant) PMID:29316439
- M(2)58F (Minute (2) 58F): M(2)58F<1> PMID:17927810; M(2)58F<1> (dominant) PMID:805750; M(2)58F<1> (dominant)
- M(2)92 (M(2)92): M(2)92<1> PMID:826447
- M(3)39b (M(3)39b): M(3)39b<1>
- M(3)40l30 (M(3)40l30): M(3)40l30<1>
- M(3)65F (Minute (3) 65F): M(3)65F<1> (dominant) PMID:805750
- M(3)69E (Minute (3) 69E): M(3)69E<4> (dominant); M(3)69E<3> (dominant); M(3)69E<1> (dominant); 3 more
- M(3)80 (Minute (3) 80): M(3)80<1> (semidominant, heat sensitive) PMID:6795082; M(3)80<1> (dominant, heat sensitive)
- M(3)96C (Minute (3) 96C): M(3)96C<2> PMID:17927810; M(3)96C<2> (dominant) PMID:805750
- M(3)96CF (Minute (3) 96CF): M(3)96CF<2> (dominant)
- M(3)99B (Minute (3) 99B): M(3)99B<1> PMID:17927810
- M(3)bb (Minute (3) bb): M(3)bb<1>
- ml (minute-like): ml<1> (recessive)
- mod (modulo): mod<L8> PMID:10880488
- osp (outspread): osp<M> PMID:25015288
- pan (pangolin): pan<Δ9M> (dominant) PMID:10659782; pan<Δ3M> (dominant) PMID:10659782
- pix (pixie): pix<3c3> (dominant) PMID:15998720; pix<3c2> (dominant) PMID:15998720
- RpL13A (Ribosomal protein L13A): RpL13A<EP3614.A> PMID:17927810; RpL13A<EP3614.A> (dominant) PMID:16326033
- RpL14 (Ribosomal protein L14): RpL14<1> PMID:17927810; RpL14<1>; RpL14<1> PMID:14597387
- RpL15 (Ribosomal protein L15): RpL15<unspecified> PMID:15687284
- RpL19 (Ribosomal protein L19): RpL19<P> PMID:17927810; RpL19<ex51> PMID:17927810; RpL19<ex16> PMID:17927810; 3 more
- RpL27A (Ribosomal protein L27A): RpL27A<1> (dominant); RpL27A<SH0840> PMID:17927810; RpL27A<1> PMID:21890737; 2 more
- RpL31 (Ribosomal protein L31): RpL31<SH0497> PMID:17927810
- RpL36 (Ribosomal protein L36): RpL36<B46> PMID:17927810
- RpL38 (Ribosomal protein L38): RpL38<2b1> (dominant) PMID:15998720; RpL38<2b2> (dominant) PMID:15998720; RpL38<P3> (dominant) PMID:15520262; 8 more
- RpL5 (Ribosomal protein L5): RpL5<2d1> PMID:17927810; RpL5<2d2> PMID:21890737; RpL5<2d2> PMID:17927810; 4 more
- RpL9 (Ribosomal protein L9): RpL9<1> PMID:8676882; RpL9<1> PMID:17927810; RpL9<2> PMID:17927810; 1 more
- RpLP1 (Ribosomal protein LP1): RpLP1<beo> PMID:21890737; RpLP1<beo> PMID:17927810; RpLP1<beo> (dominant) PMID:15998720; 1 more
- RpS10b (Ribosomal protein S10b): RpS10b<2> (dominant); RpS10b<G0493> PMID:17927810; RpS10b<1> PMID:16576931
- RpS11 (Ribosomal protein S11): RpS11<NP0211> PMID:17927810
- RpS13 (Ribosomal protein S13): RpS13<1> PMID:17927810; RpS13<1> PMID:21890737; RpS13<k09614> PMID:17927810; 1 more
- RpS17 (Ribosomal protein S17): RpS17<6> (dominant) PMID:15998720; RpS17<1>; RpS17<4> (dominant) PMID:805750; 5 more
- RpS21 (Ribosomal protein S21): RpS21<R7> PMID:17927810; RpS21<03575> (dominant) PMID:15998720; RpS21<R12> PMID:17927810; 1 more
- RpS23 (Ribosomal protein S23): RpS23<R67K> PMID:33495632
- RpS24 (Ribosomal protein S24): RpS24<SH2053> PMID:17927810
- RpS26 (Ribosomal protein S26): RpS26<04553> PMID:17927810; RpS26<KG00230> PMID:17927810; RpS26<04553> (dominant) PMID:15998720; 1 more
- RpS29 (Ribosomal protein S29): RpS29<f00489> PMID:17927810
- RpS3 (Ribosomal protein S3): RpS3<2> (dominant) PMID:805750; RpS3<2> PMID:30947023; RpS3<1> (dominant); 9 more
- RpS3A (Ribosomal protein S3A): RpS3A<57g> PMID:21890737; RpS3A<57g> PMID:17927810; RpS3A<57g> (dominant) PMID:805750; 1 more
- RpS5a (Ribosomal protein S5a): RpS5a<2> (dominant) PMID:805750; RpS5a<1> (dominant) PMID:15998720; RpS5a<1> (dominant) PMID:805750; 4 more
- RpS6 (Ribosomal protein S6): RpS6<air8> PMID:17927810; RpS6<WG1288> PMID:17927810; RpS6<hen1> PMID:17927810
- RpS9 (Ribosomal protein S9): RpS9<EP3299> PMID:17927810
